Gene group: Dehydrodolichyl diphosphate synthase 
Species: Homo sapiens
Database: HGNC gene groups
Description: References: PMID:28842490.
Identifier: HGNC group 1733

Members (2):
- DHDDS (dehydrodolichyl diphosphate synthase subunit)
- NUS1 (NUS1 dehydrodolichyl diphosphate synthase subunit)
